utilization of carbon source: decreased (oleic acid)
Candida albicans SC5314, Candida Genome Database phenotype annotations

Parent terms: is a utilization of carbon source: decreased

Genes whose perturbation gives this phenotype (4):
- CAT2 (carnitine O-acetyltransferase): null, homozygous diploid, classical genetics, strain is Ura+ PMID:18227254
- FOX2 (bifunctional hydroxyacyl-CoA dehydrogenase/enoyl-CoA hydratase): null, homozygous diploid, classical genetics PMID:16963628
- NUO1 (Nuo1p): null, homozygous diploid, classical genetics PMID:25801605
- NUO2 (Nuo2p): null, homozygous diploid, classical genetics PMID:25801605
